Disease: TLR8-related inflammation-severe neutropenia-bone marrow failure-lymphoproliferation syndrome
Species: Homo sapiens
Database: Orphanet rare diseases and associated genes
Identifier: ORPHA:675628
Parent terms: is a Syndrome with congenital neutropenia as a major feature; is a Immunodeficiency-associated lymphoproliferative disease

Associated genes (1):
- TLR8 (toll like receptor 8): disease-causing germline mutation(s) (gain of function), PMID:33512449
